Organism: Homo sapiens
Source: Enrichr library Rummagene transcription factors
Set type: gene sets mined from supplementary tables of open-access papers
Resource: https://rummagene.com/

Genes (246):
ABCC1, ABHD2, ACSF3, ACTN4, ADGRE2, ADGRE5, ADGRG1, ADGRG3, AKNA, ANKS1A, ANP32A, ANP32B, ANP32CP, APOBR, ARAP1, ARHGAP22, ARHGAP25, ARHGAP9, ARHGEF2, ARID1A, ARRB1, ATG16L2, ATP8B4, BAHCC1, BANP,
BAZ1A, BCL11A, BCL3, BCL6, BCR, CAPRIN1, CAPZB, CASS4, CCDC57, CCDC69, CD244, CD82, CEBPA, CELF2, CHD4, CHST11, CIC, CLK1, CMIP, CMTM7, CNOT6L, COL23A1, COQ8A, COTL1, CPT1A,
CTSD, CXXC5, CYTH1, DGKZ, DNAJB12, DNMT3A, DPEP2, DUSP1, EEF1A1, EEF1A1P5, EHD1, EHMT1, EMID1, ERG, ETS2, ETV6, FAM117A, FAM53B, FAM78A, FBXL5, FCHSD2, FGD3, FHL3, FLI1, FMNL1,
FNBP1, FOXO3, FOXP1, FTO, GALNT2, GATAD2A, GFI1, GLIPR2, GMDS, GNA12, GNAI2, GPR132, GRAMD4, GRK2, GRK6, HDAC7, HDGF, HIP1, HIPK2, HIVEP1, HIVEP2, HK2, HNRNPU, HNRNPUL1, HSH2D,
IFNGR1, IGF1R, IGF2BP2, IKZF1, INPP5A, INPP5D, IQSEC1, IRF2, IRF2BP2, JARID2, KCNAB2, KCNK5, KDM6B, KSR1, LAPTM4A, LAPTM5, LARP1, LIMK2, LITAF, LONRF1, LRRFIP1, LSM4, LSP1, MACF1, MACROH2A1,
MAP2K3, MAP3K1, MBD6, MBP, MED29, MEF2D, MEIS1, MGLL, MIDEAS, MIDN, MKNK2, MSI2, MTIF3, MXD1, MYH9, MYO18A, MYO9B, NADK, NBDY, NCK2, NFE2, NFIX, NFX1, NINJ2, NR6A1,
NRROS, OSM, P2RX1, PBX3, PHF12, PHF21A, PHLPP1, PIEZO1, PIK3R5, PIM1, PLXND1, POU2F1, PPM1F, PPP2R5C, PPP3R1, PRDM16, PRDM2, PRKCH, PSMA6, PTGER4, PTK2B, PTMA, PTPN6, PTPRE, PWWP2B,
RAB11FIP1, RAC2, RAI1, RALGDS, RBM38, RCSD1, RELT, RERE, RFX1, RIN3, RNF220, RNF44, RREB1, RTN4R, RUNX1, RUNX2, RXRA, SEMA4D, SERTAD1, SERTAD2, SESN1, SH2B3, SH2D3C, SH3BP2, SKI,
SKIDA1, SLC45A4, SLC6A6, SLX4IP, SMAP2, SMIM3, SOX4, SP3, SPI1, SPN, SQSTM1, SSH2, ST3GAL1, ST3GAL2, STK10, SUSD6, TAGLN2, TBC1D2B, TK2, TLE4, TMIGD3, TNFAIP8, TNFRSF1B, TNK2, TNRC18,
TPM4, TRIM8, TSC22D2, TTC34, TXN2, UBALD2, UBXN11, VASP, VPS37B, WIPF1, WRNIP1, XBP1, ZBED4, ZC3H4, ZC3HAV1, ZFP36L1, ZMIZ1, ZMYND8, ZNF217, ZNF445, ZNRF1

Gene list: PMC9288051-13046 2022 2428 MOESM4 ESM.xlsx-Super Enhancers In AML3-OVERLAP GENES RUNX2
Study: PMC9288051
